Disease: elliptocytosis 3
Species: Homo sapiens
Database: GenCC gene-disease validity submissions
Identifier: MONDO:0054780

Genes (1):
- SPTB (spectrin beta, erythrocytic): strong (autosomal recessive, Labcorp Genetics (formerly Invitae)) PMID:2070088 PMID:7883966; strong (autosomal dominant, PanelApp Australia) PMID:7883966 PMID:8102379; strong (autosomal recessive, PanelApp Australia) PMID:7883966 PMID:8102379
